Organism: Mus musculus
Source: miEAA, NPInter mature

microRNAs (11):
mmu-miR-103-3p, mmu-miR-107-3p, mmu-miR-1193-3p, mmu-miR-335-5p, mmu-miR-346-5p, mmu-miR-370-3p, mmu-miR-452-3p, mmu-miR-497a-5p, mmu-miR-6353, mmu-miR-6370, mmu-miR-7220-3p

microRNA set: NONMMUG010656
